# Zeb1 (zinc finger E-box binding homeobox 1)

Organism: Mus musculus
Source: TransmiR v3, literature

Repressed microRNAs (3):
- mmu-mir-1199: NMuMG/E9, ChIP, Luciferase reporter assay; PMID 29079737
- mmu-mir-182: HEK-293T, CUT&Tag seq; PMID 37863917
- mmu-mir-96: HEK-293T, CUT&Tag seq; PMID 37863917
